Organism: Xenopus laevis
Source: Alliance of Genome Resources disease annotations
Evidence codes: IEA electronic annotation

Associated genes (2):
- cnot1.L (CCR4-NOT transcription complex subunit 1 L homeolog): implicated via orthology, IEA based on CNOT1 (Hsa)
- cnot1.S (CCR4-NOT transcription complex subunit 1 S homeolog): implicated via orthology, IEA based on CNOT1 (Hsa)

Disease: Vissers-Bodmer syndrome
A syndrome that is characterized by global developmental delay with variably impaired intellectual development, speech delay, motor delay, and behavioral abnormalities apparent from infancy and that has material basis in heterozygous mutation in the CNOT1 gene on chromosome 16q21.
Identifier: DOID:0081397
Synonyms: VIBOS
Parent terms: is a autosomal dominant disease; is a intellectual disability; is a syndrome; is a speech disorder
